# cholesterol-protein transferase activity

Organism: Macaca mulatta
Source: Gene Ontology annotations
Aspect: molecular function
Evidence codes: IEA electronic annotation

Catalysis of the reaction: cholesterol + glycyl-L-cysteinyl-[protein] + H+ = [protein]-C-terminal glycyl cholesterol ester + N-terminal L-cysteinyl-[protein].

Genes annotated directly (1):
- SHH (sonic hedgehog signaling molecule): enables, IEA

Identifier: GO:0140853
Parent terms: is a transferase activity; is a catalytic activity, acting on a protein
